Gene list: negative regulation of epithelial cell proliferation involved in prostate gland development
Species: Homo sapiens
Database: Harmonizome dataset GO Biological Process Annotations
Description: Any process that decreases the rate, frequency or extent of epithelial cell proliferation that contributes to the progression of the prostate gland over time. (Gene Ontology, GO_0060770)
Link: http://amigo.geneontology.org/amigo/term/GO:0060770
Set type: biological process
Association: gene-biological process associations from curated gene annotations
Measurement: association by literature curation

Genes (7):
SERPINF1 STK11 NKX3-1 WDR77 CDKN1B EAF2 APC
